Gene list: SF295
Species: Homo sapiens
Database: Harmonizome dataset CCLE Cell Line Gene CNV Profiles
Set type: cell line
Association: gene-cell line associations by copy number variation of gene across cell lines
Measurement: copy number variation by microarray

High copy number (246):
USP7, USP17L1, FAM66B, ETV1, NTM, ARHGEF5, AIG1, TLCD2, MIR22HG, MIR22, TENM1, MIR3183, TIMM22, SCARF1, RILP, PRPF8, MYO1C, SERPINF1, SERPINF2, WDR81, BHLHA9, SLC43A2, DOC2B, CRK, SMYD4,
FAM226A, FAM226B, YWHAE, LRRCC1, TRARG1, ABR, LOC653486, PITPNA-AS1, PITPNA, INPP5K, MRM3, DBIL5P, GEMIN4, TLCD3A, LOC100506388, AA06, RPA1, LIAT1, CCL7, CCL2, CCL11, NXN, ARHGEF34P, OR2A7, RPH3AL,
SLC35G3, RFLNB, NLE1, RAD51D, FNDC8, RFFL, RAD51L3-RFFL, CCL8, CCL13, TEFM, SLFN12, SLFN13, SLFN5, ZNF830, CCT6B, LIG3, UNC45B, CCL1, DPRXP4, ADAP2, TMEM132E, SLFN11, SLFN12L, PEX12, SLFN14,
SNORD7, MIR4733, RNF135, SH3GL1P2, TMEM132E-DT, SUZ12, PCDHA3, PCDHA6, PCDHA7, PCDHA4, PCDHA5, PCDHA1, PCDHA2, PCDHA8, PCDHA9, MIR4725, MIR193A, MIR365B, ALK, SH3GL1P1, TBC1D29P, ARGFXP2, UTP6, LRRC37BP1, ABCA4,
MRPL21, TMEM98, MIR4724, RHOT1, CORO6, TFG, SUZ12P1, COPRS, PSMD11, ATAD5, GOSR1, SPACA3, MIR632, ZNF207, TP53I13, ABHD15, GIT1, ANKRD13B, PGBDF, MMP28, GAS2L2, RASL10B, TBC1D3H, AP2B1, LRRC37B,
KCNH4, GHDC, HCRT, RAB11FIP4, OMG, EVI2B, CDK5R1, CCL23, CRLF3, ADGRG7, C17orf75, MIR3184, MIR423, TAF15, RDM1, LYZL6, CCL5, KAT2A, HSPB9, RAB5C, DHX58, RHBDL3, CCL18, CCL16, CPD,
CCL14, NKIRAS2, EVI2A, CCL3, CCL15, CCL15-CCL14, KANSL1-AS1, NSRP1, MIR5010, CCR10, PLEKHH3, TUBG2, TUBG1, HSD17B1, HEATR9, EFCAB5, TMIGD1, ATP6V0A1, CNP, DNAJC7, ZNF385C, NAGLU, NBR2, STAT5B, RAMP2-AS1,
RAMP2, CNTNAP1, CNTD1, COA3, WNK4, VPS25, COASY, PSMC3IP, MLX, SSH2, TBC1D3C, HBS1L, CAVIN1, KRT14, KRT9, KRT13, LINC00974, KRTAP16-1, KRTAP17-1, CCL4, STAT5A, IGHMBP2, VPS53, STAT3, SLC6A4,
BLMH, RETREG3, MIR4523, CRYBA1, MRM1, DHRS11, KLHL11, PTGES3L, RND2, VAT1, KRT19, KRT15, ODAD4, RPL27, RUNDC1, KRT38, IFI35, LOC100505782, KRT36, KRT31, KRT37, KRT33A, KRT32, KRT35, ZNHIT3,
KLHL10, PIGW, KRT20, BECN1, MYO19, PTGES3L-AARSD1, AARSD1, LINC00671, AOC3, G6PC1, AOC4P, AOC2, PSME3, NUFIP2, UBTF, EZH1, ACLY, KANSL1, NT5C3B, TAOK1, KRT12

Low copy number (514):
NALCN, PODN, IL17RC, EI24, SYNE3, CHPT1, TRAPPC3L, CALHM4, ZBTB38, HNRNPD, MYO9A, SLC1A7, LMNTD1, SESTD1, GLRA3, HPGD, RSRC1, ASAH2, NIN, CIT, RPS6KB2, CDK2AP2, PTPRCAP, TMEM134, CABP4,
GPR152, CORO1B, CABP2, CARNS1, RAD9A, PPP1CA, CLCF1, TBC1D10C, SSH3, NUDT8, NDUFV1, DOC2GP, ANKRD13D, ACY3, GSTP1, TBX10, ALDH3B2, SNED1, C11orf24, SPCS3, SPATA4, ASB5, NATD1, OR4M2, CATSPER1,
GAL3ST3, CST6, EIF1AD, BANF1, SF3B2, RCE1, TOP6BL, LRFN4, C11orf86, PC, AIP, PITPNM1, POLD4, GRK2, KDM2A, MIR548K, CTTN, PPFIA1, FADD, NDUFS8, MIR4691, ALDH3B1, TCIRG1, TMEM132C, ACTN3,
RBM14, BRMS1, B3GNT1, RIN1, CCDC87, SLC29A2, CCS, CNIH2, YIF1A, CD248, ZDHHC24, TMEM151A, PACS1, KLC2, RAB1B, RBM4, RBM4B, RBM14-RBM4, SPTBN2, RHOD, SYT12, ANO1, KMT5B, CHKA, WDR17,
NELL2, LRP5, GAL, TESMIN, C8orf34, CLDN22, CLDN24, WWC2, CIBAR1P2, WWC2-AS2, MIR548H4, BBS1, NPAS4, PELI3, MRPL11, CDKN2AIP, ARVCF, VEGFC, PPP6R3, AGA, TRIM49, CTSF, DPP3, LOC100130987, UNC93B1,
SLC26A3, POLR2G, TMEM223, TAF6L, TMEM179B, STIM1, ZBTB3, GPIHBP1, SHANK2-AS1, PLAAT5, SNORD25, SNORD27, SNORD26, SNORD30, SNHG1, SNORD31, SLC3A2, SNORD22, SNORD29, SNORD28, CHRM1, SLC22A6, LOC727924, AHNAK, SCGB1A1,
INTS5, GANAB, CSKMT, TUT1, B3GAT3, ROM1, C11ORF48, EEF1G, HNRNPUL2, SNORA57, UBXN1, UQCC3, LRRN4CL, BSCL2, GNG3, TTC9C, HNRNPUL2-BSCL2, CPT1A, SCGB1D1, FTH1, SCGB2A1, SCGB1D2, MIR3664, CNOT4, SLC22A25,
SLC22A9, SLC22A10, MIR611, FEN1, TMEM258, FADS1, RAB3IL1, BEST1, MIR1908, FADS2, WDR74, STX5, NXF1, SCGB1D4, GRID2, FLJ42102, ASRGL1, DHCR7, RTN3, ZFTA, SPINDOC, PLAAT2, PLAAT4, LGALS12, SLC22A8,
FADS3, GPM6A, KCNS3, EML3, MTA2, DAGLA, MGC45800, HLA-H, MIR1305, TKFC, TMEM138, VWCE, CYB561A3, DDB1, TMEM216, CPSF7, MIR4488, LRRC10B, SYT7, KRTAP5-10, KRTAP5-11, KRTAP5-9, KRTAP5-8, KRTAP5-7, NADSYN1,
MYRF, MYRF-AS1, CNTNAP3, MOB2, RCOR2, MARK2, ATL3, OR4A15, TRIM51HP, OR4A16, SLC15A3, PTGDR2, CCDC86, TMEM109, PRPF19, TMEM132A, MS4A10, ZP1, MS4A8, MS4A15, MS4A13, MS4A6E, MS4A7, MS4A5, OR4C16,
CALN1, GRASLND, LINC00487, RPLP0P2, SAXO4, LINC00301, RHD, MS4A14, MS4A12, SLC22A24, OR4C15, FAM86C2P, CD5, ECE1, RSAD2, INCENP, COX8A, NAA40, LINC01304, CD6, MS4A6A, MS4A3, OOSP2, MRPL16, CMPK2,
MIR4757, OSR1, NEIL3, DCTD, SDHAF2, FLRT1, MS4A4A, MS4A2, OR5AK2, OR5AK4P, OR10V1, CBLIF, RNF144A, VPS37C, SCGB2A2, OSBP, MIR3162, OR4D11, OR4D9, OR5AN1, LOC100507205, OR5A1, OR5A2, LINC01249, MIR129-2,
MIR670, HNRNPKP3, API5, LAMTOR1, FOLR3, MIR3165, OR5M1, TCN1, OR9G1, OR5AP2, OR5AR1, OR9G9, OR9G4, DTX4, MPEG1, FAM111A, RNF121, IL18BP, LOC100133315, OR10V2P, OR8I2, OR8H2, PATL1, OR4D10, OR5AS1,
OR5F1, OR7E5P, OR10AG1, TRIM51, OR5D16, ZMAT4, SEC14L1P1, C11orf96, ACCS, HSD17B12, PGA5, KIDINS220, ID2, OR5L2, OR5D18, MACROD1, FOLR1, INPPL1, PHOX2A, FOLR2, OR8J3, OR8K5, OR5J2, OR8H3, PLAAT3,
TTC17, MIR139, APLNR, LRRC55, FAM111B, GLYATL1, STX3, MIR3125, OR5M10, OR5I1, OR5W2, EXT2, ACCSL, LRATD1, OR5M11, OR5L1, OR5D14, OR5D13, OR5T2, PRG2, PRG3, LRTOMT, ANAPC15, MIR4692, STARD10,
ARAP1, PDE2A, NUMA1, SSRP1, CNOT12, P2RX3, MIR4262, NTSR2, OR5T3, CLPB, OR4D6, ALKBH3-AS1, ALKBH3, TBC1D22A, ALX4, MBOAT2, OR8U3, OR5M3, OR5M8, OR5M9, OR8U1, OR8J1, OR4N3P, ATG16L2, SLC43A1,
SLC43A3, TIMM10, TRIB2, OR8H1, OR8K3, OR8K1, OR5T1, MDFI, MS4A1, GLYATL2, GLYAT, ZAN, LIPT2, MIR4696, REREP3, OTUB1, BTBD18, SELENOH, TMX2, YPEL4, UBE2L6, RTN4RL2, SMTNL1, SERPING1, MIR130A,
CLP1, RPS3, MIR326, KLHL35, SNORD15B, SNORD15A, TPBGL, LPIN1, MIR4429, OTUD7A, RELT, P2RY6, OR2AT4, POLD3, KCNE3, MRPL48, COA4, DNAJB13, UCP3, UCP2, SLCO2B1, ZDHHC5, MED19, CTNND1, FAM168A,
RNF169, GDPD5, MOGAT2, ARRB1, SERPINH1, TRIM48, LOC283194, ARHGEF17, P2RY2, CHRDL2, P4HA3, PGM2L1, PLEKHB1, SPCS2, TMX2-CTNND1, MIR570, LOC283214, DGAT2, MAP6, GREB1, KCTD21, KCTD14, THAP12, NEU3, PPME1,
PAAF1, FCHSD2, CLNS1A, C2CD3, SHANK2, OMP, WNT11, XRRA1, AAMDC, INTS4, THRSP, GDPD4, MIR3973, FJX1, AQP11, RSF1, NDUFC2-KCTD14, NDUFC2, ALG8, B3GNT6, RAB6A, RAG1, OR4S2, OR4C6, OR4P4,
RAG2, OR8U8, TRAF6, LINC01098, TSKU, MYO7A, CAPN5, EMSY, GOLGA6L6, GUCY2EP, GOLGA8CP, CPA6, LINC00299, TRIM44
